12618900-table1
Homo sapiens, Harmonizome dataset GeneSigDB Published Gene Signatures

Study: PMID:12618900
Link: http://genesigdb.org/genesigdb/signaturedetail.jsp?signatureId=12618900-table1
Set type: PubMedID
Association: gene-PubMedID associations by PubMedID of publication reporting gene signature
Measurement: association by data aggregation

Genes (20):
- TAGLN2 (transgelin 2)
- BIRC3 (baculoviral IAP repeat containing 3)
- DAZAP2 (DAZ associated protein 2)
- ARMCX2 (armadillo repeat containing X-linked 2)
- OAZ2 (ornithine decarboxylase antizyme 2)
- EFNA1 (ephrin A1)
- INSIG1 (insulin induced gene 1)
- SEPTIN2 (septin 2)
- CLU (clusterin)
- MAP2K6 (mitogen-activated protein kinase kinase 6)
- FMR1 (fragile X messenger ribonucleoprotein 1)
- RBL2 (RB transcriptional corepressor like 2)
- ABCG1 (ATP binding cassette subfamily G member 1)
- ITIH2 (inter-alpha-trypsin inhibitor heavy chain 2)
- PRKCB (protein kinase C beta)
- FOS (Fos proto-oncogene, AP-1 transcription factor subunit)
- ITM2A (integral membrane protein 2A)
- ADORA3 (adenosine A3 receptor)
- NRG1 (neuregulin 1)
- MSH2 (mutS homolog 2)
